Organism: Xenopus laevis
Source: Alliance of Genome Resources disease annotations
Evidence codes: IEA electronic annotation

Associated genes (2):
- plp1.L (proteolipid protein 1 L homeolog): implicated via orthology, IEA based on PLP1 (Hsa)
- plp1.S (proteolipid protein 1 S homeolog): implicated via orthology, IEA based on PLP1 (Hsa)

Disease: hereditary spastic paraplegia 2
A hereditary spastic paraplegia that has material basis in mutation in the PLP1 gene on chromosome Xq22.2.
Identifier: DOID:0110773
Synonyms: spastic paraplegia 2; spastic paraplegia type 2; SPG2; SPPX2; X-linked spastic paraplegia 2
Parent terms: is a X-linked recessive disease; is a hereditary spastic paraplegia
